RLBP1 (Homo sapiens): relations recorded in curated interaction databases

RLBP1 interacts with APP (BioGRID) [PMID 21832049]; EMB (BioGRID) [PMID 33961781]; INPPL1 (BioGRID) [PMID 33961781]; KLHL8 (IntAct/BioGRID) [PMID 32296183]; NHERF1 (HPRD) [PMID 14744877]; OR10H1 (BioGRID) [PMID 33961781]; RDH5 (BioGRID/HPRD) [PMID 12536149]; VPS11 (BioGRID) [PMID 33961781].